Gene list: German syndrome
Species: Homo sapiens
Database: Enrichr library Rare Diseases GeneRIF ARCHS4 Predictions
Set type: genes associated with a disease
Resource: https://www.ncbi.nlm.nih.gov/gene/about-generif

Genes (200):
ABCD1, ABR, ACSL1, ADAR, ADD1, AGPAT3, ANAPC2, ANXA11, AP5B1, APOL6, AQP9, ARAP1, ARHGAP27, ARHGAP31, ARHGEF10L, ARHGEF11, ARHGEF2, ATG2A, ATRN, ATXN7L3, BCL3, CAMTA2, CHMP4B, CHST15, CIC,
CLCN7, CLPTM1, CMTR1, CTDSP1, CTSS, CTSZ, CYTH1, DENND4B, DENND5A, DNAJC5, DNM2, EFHD2, EHBP1L1, EHD1, ELF4, ELL, EML3, FAM53B, FBRS, FCGRT, FMNL1, FOSL2, FOXO4, FURIN, GAA,
GAK, GNAI2, GNS, GRAMD4, GRINA, GRK2, GRN, H6PD, HCK, HELZ2, HLA-A, HTT, IGF2R, IL10RA, IL13RA1, ILRUN, INF2, IQSEC1, ISY1-RAB43, ITGAX, ITM2B, KDM2A, KDM5C, KHNYN, KLF13,
LAMP1, LILRB2, LRP10, LYN, MAN2B1, MAN2C1, MAP3K11, MAP3K3, MAPKAPK2, MARK2, MCL1, MED25, MGAT1, MGAT4B, MGRN1, MINK1, MLLT6, MOGS, MVP, MYH9, MYO9B, N4BP1, NADK, NBEAL2, NCF2,
NFKB2, NOP9, NUCB1, OGDH, OGFR, OGFRL1, PACS1, PACSIN2, PARP10, PARP12, PBX2, PCNX3, PFKFB3, PHRF1, PICALM, PIK3R5, PILRA, PITPNM1, PLEKHM2, PLEKHO2, PLXNB2, PLXND1, PNPLA6, POR, PPP1R12C,
PPP1R9B, PPP3R1, PPP6R1, PPP6R2, PRKCD, PSAP, PTPRJ, RAB35, RAB5C, RALGDS, RAPGEF1, REXO1, RNF19B, RNF213, RXRA, SBF1, SBNO2, SDF4, SEC16A, SECTM1, SEPTIN9, SH3BP5L, SIRPA, SLC15A3, SLC38A10,
SLC43A2, SLC66A2, SLC6A6, SMAP2, STAT3, STAT6, STK40, SUN2, SUPT6H, TAOK2, TBC1D2B, TBC1D9B, TCIRG1, TECPR2, TEP1, TFE3, TGOLN2, TICAM1, TLN1, TLR2, TLR4, TLR8, TMBIM1, TMEM127, TMEM259,
TMEM63B, TNFAIP2, TNFRSF14, TNFRSF1B, TNIP1, TOM1, TPCN1, TRAPPC10, TRAPPC14, TRIM25, TRIP12, TYK2, TYMP, UNC93B1, UPF1, USF2, USP19, VASP, WDR81, WDTC1, ZDHHC5, ZER1, ZNF592, ZNF710, ZSWIM8
